# phospholipid catabolic process

Organism: Arabidopsis thaliana
Source: Gene Ontology annotations
Aspect: biological process
Evidence codes: IBA biological aspect of ancestor; IDA direct assay; IEA electronic annotation; IMP mutant phenotype; TAS traceable author statement

The chemical reactions and pathways resulting in the breakdown of phospholipids, any lipid containing phosphoric acid as a mono- or diester.

Genes annotated directly (7):
- PLDEPSILON (phospholipase D alpha 4): acts upstream of or within, TAS PMID:11891260; IDA PMID:19143999 | involved in, IBA
- PLDP2 (phospholipase D P2): acts upstream of or within, IMP PMID:16384909 | involved in, IBA
- NPC2 (non-specific phospholipase C2): acts upstream of or within, IDA PMID:29655284 | involved in, IBA
- NPC5 (non-specific phospholipase C5): acts upstream of or within, IMP PMID:18564386 | involved in, IBA; IEA
- NPC4 (non-specific phospholipase C4): acts upstream of or within, IDA PMID:15618226 | involved in, IBA; IEA
- AT4G19860 (alpha/beta-Hydrolases superfamily protein): acts upstream of or within, IDA PMID:22245677
- NPC6 (non-specific phospholipase C6): acts upstream of or within, IDA PMID:29655284 | involved in, IBA

Genes annotated directly: involved in, IBA (11):
PLDGAMMA2, PLDALPHA1, PLDBETA1, PLDP1, PLDBETA2, PLDALPHA3, PLDGAMMA3, PLDDELTA, NPC1, PLDALPHA2, PLDGAMMA1

Further genes annotated to more specific terms (3):
SRG3, GDPD3, GDPD2

Identifier: GO:0009395
Synonyms: phospholipid breakdown; phospholipid catabolism; phospholipid degradation
Parent terms: is a phospholipid metabolic process; is a lipid catabolic process; is a organophosphate catabolic process
Child terms with annotated genes: glycerophospholipid catabolic process (3)
